Gene class: Cystinuria
Species: Homo sapiens
Database: Human Protein Atlas

Genes (2):
- SLC3A1 (solute carrier family 3 member 1)
- SLC7A9 (solute carrier family 7 member 9)
